GO0006972 hyperosmotic response
Homo sapiens, miEAA, miRWalk GO mature

microRNAs (21):
hsa-miR-331-3p hsa-miR-101-3p hsa-miR-10a-5p hsa-miR-652-3p hsa-miR-423-5p hsa-miR-185-5p hsa-miR-26b-5p hsa-miR-744-5p hsa-miR-124-3p hsa-miR-125a-5p hsa-miR-92a-3p hsa-miR-155-5p hsa-miR-128-3p hsa-miR-425-3p hsa-miR-766-3p hsa-miR-30c-5p hsa-miR-122-5p hsa-miR-194-5p hsa-miR-142-3p hsa-miR-17-5p hsa-miR-24-3p
